cfa-miR-8899
Canis lupus familiaris, miRDB v6.0

Method: targets predicted by MirTarget, scored from 50 to 100; a score above 80 is most likely real

Predicted targets, score 80 to 90 (37):
- CD37 (CD37 molecule)
- HOMER1 (homer scaffold protein 1)
- PRKAR2A (protein kinase cAMP-dependent type II regulatory subunit alpha)
- GAPT (GRB2 binding adaptor protein, transmembrane)
- DAG1 (dystroglycan 1)
- THSD4 (thrombospondin type 1 domain containing 4)
- TRAPPC3L (trafficking protein particle complex subunit 3L)
- APH1A (aph-1 homolog A, gamma-secretase subunit)
- LOC100686511 (myeloid cell surface antigen CD33)
- ZCCHC12 (zinc finger CCHC-type containing 12)
- POU2F1 (POU class 2 homeobox 1)
- NFKBID (NFKB inhibitor delta)
- GTF3C3 (general transcription factor IIIC subunit 3)
- PCSK2 (proprotein convertase subtilisin/kexin type 2)
- FRMD6 (FERM domain containing 6)
- UTP20 (UTP20 small subunit processome component)
- CALU (calumenin)
- NCAM1 (neural cell adhesion molecule 1)
- TFAP2D (transcription factor AP-2 delta)
- PKNOX2 (PBX/knotted 1 homeobox 2)
- FBXL20 (F-box and leucine rich repeat protein 20)
- PDE4A (phosphodiesterase 4A)
- FAM107A (family with sequence similarity 107 member A)
- GATC (glutamyl-tRNA amidotransferase subunit C)
- CHIC1 (cysteine rich hydrophobic domain 1)
- DNAAF9 (dynein axonemal assembly factor 9)
- ALS2 (alsin Rho guanine nucleotide exchange factor ALS2)
- VBP1 (VHL binding protein 1)
- RAP2A (RAP2A, member of RAS oncogene family)
- TAOK1 (TAO kinase 1)
- PATZ1 (POZ/BTB and AT hook containing zinc finger 1)
- ADGRG3 (adhesion G protein-coupled receptor G3)
- PPP1R9B (protein phosphatase 1 regulatory subunit 9B)
- RNF212B (ring finger protein 212B)
- PIK3CA (phosphatidylinositol-4,5-bisphosphate 3-kinase catalytic subunit alpha)
- RFLNB (refilin B)
- GPC6 (glypican 6)

Predicted targets, score 90 to 100 (12):
ADRA2B, CLIP3, CYP3A12, GNA13, GRIK5, MROH8, MTCL2, NECTIN2, PRPF8, SPRED3, TFAP4, ZNF570

Transcript models since retired from RefSeq, score 80 or more (74):
- XM_003432907
- XM_005615585
- XM_005616623
- XM_005619491
- XM_005619492
- XM_005619493
- XM_005619494
- XM_005619495
- XM_005619496
- XM_005619497
- XM_005619498
- XM_005619500
- XM_005619502
- XM_005619503
- XM_005619598
- XM_005623396
- XM_005624271
- XM_005626399
- XM_005628414
- XM_005631011
- XM_005631053
- XM_005631057
- XM_005631058
- XM_005631059
- XM_005631060
- XM_005632318
- XM_005632319
- XM_005632376
- XM_005632763
- XM_005632764
- XM_005632765
- XM_005632766
- XM_005632767
- XM_005634265
- XM_005640545
- XM_014106256
- XM_014106481
- XM_014106957
- XM_014106967
- XM_014106968
- XM_014109771
- XM_014109773
- XM_014109774
- XM_014111067
- XM_014113186
- XM_014113258
- XM_014113261
- XM_014113315
- XM_014113316
- XM_014113317
- XM_014114658
- XM_014114659
- XM_014115618
- XM_014115620
- XM_014115624
- XM_014115626
- XM_014115633
- XM_014115639
- XM_014115641
- XM_014115642
- XM_014116430
- XM_014117881
- XM_014119145
- XM_014120624
- XM_014120627
- XM_014120867
- XM_014120868
- XM_014120869
- XM_014121988
- XM_014122475
- XM_536535
- XM_541594
- XM_544931
- XM_850263
